# mitochondrial large ribosomal subunit assembly

Organism: Macaca mulatta
Source: Gene Ontology annotations
Aspect: biological process
Evidence codes: IBA biological aspect of ancestor; IEA electronic annotation

The aggregation, arrangement and bonding together of a set of components to form a mitochondrial large ribosomal subunit.

Genes annotated directly (3):
- DDX28 (DEAD-box helicase 28): involved in, IBA; IEA
- MALSU1 (mitochondrial assembly of ribosomal large subunit 1): involved in, IBA; IEA
- NSUN2 (NOP2/Sun RNA methyltransferase 2): involved in, IBA

Genes annotated directly: involved in, IEA (10):
- DHX30 (DExH-box helicase 30)
- FASTKD2 (FAST kinase domains 2)
- GTPBP10 (GTP binding protein 10)
- GTPBP8 (GTP binding protein 8)
- MRM2 (mitochondrial rRNA methyltransferase 2)
- MRM3 (mitochondrial rRNA methyltransferase 3)
- MTERF4 (mitochondrial transcription termination factor 4)
- MTG2 (mitochondrial ribosome associated GTPase 2)
- RCC1L (RCC1 like)
- TUFM (Tu translation elongation factor, mitochondrial)

Identifier: GO:1902775
Synonyms: mitochondrial large ribosomal subunit formation
Parent terms: is a ribosomal large subunit assembly; part of mitochondrial ribosome assembly
